# MP_PHOTOSENSITIVITY

Organism: Mus musculus
Source: MSigDB 2026.2.Mm, Mammalian Phenotype Ontology

alterations in the response to sunlight or UV irradiation, especially sensitivity of the eyes

Members (9):
Crb1, Ercc6, Ercc8, Gngt1, Opn4, Rho, Scd1, Shank3, Xpc

Exact source: MP:0001999
